Therapeutic Target Database, clinical trial target

Drugs by highest clinical status
Phase 2: SiG12D-LODER

Function: Ras proteins bind GDP/GTP and possess intrinsic GTPase activity. Plays an important role in the regulation of cell proliferation. Plays a role in promoting oncogenic events by inducing transcriptional silencing of tumor suppressor genes (TSGs) in colorectal cancer (CRC) cells in a ZNF304-dependent manner.
EC number: EC 3.6.5.2
Class: mRNA target
Synonyms: K-Ras 2; Ki-Ras; c-K-ras; c-Ki-ras
Gene: KRAS
Target: KRAS G12D mutant messenger RNA (KRAS mRNA)
